# Pseudomyxoma Peritonei

Organism: Homo sapiens
Source: Harmonizome dataset DisGeNET Gene-Disease Associations
Set type: disease
Association: gene-disease associations curated from genetic association studies
Measurement: genetic association by data aggregation from genome-wide association and other genetic association studies

An appendix cancer that is characterized by progressive accumulation of mucus-secreting tumor cells within the abdomen and pelvis. (Human Disease Ontology, DOID_3559)

Genes (49):
PSG2, TLE3, EPHB2, CEACAM7, RNF43, SERPINA5, LPAR2, CDH2, HIF1A, CTNNB1, MUC16, CA2, PTGS2, VIM, FUT8, MAPK1, CDH1, ADRA2B, PIK3CB, SMUG1, TP53, ALK, PIK3CA, EPCAM, CEACAM5,
EDNRA, ADRA1A, GNAS, REG4, TOP2A, MAP2K1, KRAS, GPR42, CXCR6, APC, MT-CO2, MAP2K7, PIK3CD, AKT1, MUC2, TWIST1, MUC5AC, CEACAM3, PIK3CG, MCL1, JUN, SSTR4, ACKR3, BRS3

Link: https://www.disgenet.org/browser/0/1/0/C0033822
